positive regulation of acetylcholine secretion, neurotransmission
Homo sapiens, Gene Ontology annotations

Any process that activates or increases the frequency, rate or extent of the regulated release of acetylcholine.

Identifier: GO:0014057
Synonyms: up regulation of acetylcholine secretion; up-regulation of acetylcholine secretion; upregulation of acetylcholine secretion
Parent terms: is a positive regulation of neurotransmitter secretion; is a regulation of acetylcholine secretion, neurotransmission; is a positive regulation of synaptic transmission, cholinergic; is a positive regulation of amine transport
Regulates: positively regulates acetylcholine secretion, neurotransmission
Aspect: biological process
Evidence codes: IEA electronic annotation; ISS sequence or structural similarity

Genes annotated directly (3):
- ADORA2A (adenosine A2a receptor): involved in, IEA
- TACR2 (tachykinin receptor 2): involved in, IEA
- SLC18A3 (solute carrier family 18 member A3): involved in, ISS
